NCIH1975 LUNG TenPx13
Homo sapiens, Enrichr library CCLE Proteomics 2020

Set type: proteins with high abundance in a cell line or tissue by mass spectrometry
Resource: https://portals.broadinstitute.org/ccle

Genes (547):
ABCF1, ABCG2, ABLIM3, ABO, ABR, ABTB2, ACKR2, ACP5, ACSL4, ACTN3, ACTR10, ACTR1A, ADCY7, ADGRF5, ADSL, AFF3, AGPAT4, AHNAK2, AIMP2, ALDH3B1, ALDOB, ALKBH8, ALPK1, ALS2CL, AMPD1,
ANGPTL4, ANKIB1, ANKRD13C, ANKRD52, ANKS6, ANO9, ANPEP, AP3B1, AP3D1, AP3M2, AP3S1, AP5M1, AP5Z1, APOBEC3F, APOL6, APPBP2, ARAF, ARFGEF1, ARHGAP28, ARHGAP31, ARHGEF18, ARHGEF38, ARIH2, ARMC1, ARSK,
ASAP3, ASB3, ASCC2, ATAT1, ATG14, ATG2B, ATP10A, AVL9, B3GALT5, BBS1, BFAR, BMAL1, BOK, BRAP, BTBD10, BTBD2, BTN3A1, C1QTNF6, C8orf76, C9orf85, CA12, CACNA1A, CAMSAP1, CARD10, CARM1,
CAVIN1, CAVIN3, CCDC144A, CCDC88A, CCRL2, CD109, CD177, CD79A, CDA, CDC37, CDKN1C, CEP104, CERCAM, CHI3L1, CHMP2A, CHST2, CILP2, CLIP2, COL21A1, COL5A1, CORO1B, CPNE7, CRBN, CRYBG3, CUL4B,
CUL7, CUL9, CYP27A1, CYP3A4, CYTIP, DAB1, DAGLA, DCTN1, DCTN4, DDHD1, DEMA1, DHRS2, DHX58, DIAPH2, DIP2B, DISP2, DMAC1, DNAAF5, DNAH12, DOCK10, DPH7, DPP3, DPP9, DSTYK, DTD2,
DUS3L, DUS4L, DVL1, DVL2, DYNC1H1, DYNC1I2, DYNC2LI1, EDEM1, EEF2K, EEIG1, EHD2, EIF2B4, EIF2S1, EIF2S2, EIF3A, EIF3B, EIF3C, EIF3D, EIF4E2, EIF4G1, ELAC2, ELFN2, ELP1, ENG, ENTPD3,
EPG5, EPHA10, EPM2AIP1, EPN1, ERAP2, ETFBKMT, ETV1, EVC2, EXOC5, EXOC7, EXOC8, F2RL1, FAM120C, FBLN2, FBXO7, FBXW11, FBXW5, FER1L4, FERMT1, FHIP2B, FHOD1, FHOD3, FILIP1L, FLCN, FLII,
FLNA, FN1, FSCN1, FTSJ1, FZD2, G6PC3, GALC, GALNT12, GAS2L1, GFPT2, GNA13, GNB1L, GNG10, GOLGA7B, GPC6, GPR39, GPRASP1, GRB10, GSTA5, GSTP1, GTF2IRD2B, H1-4, HACL1, HEATR6, HECTD1,
HERC6, HOOK2, HPCA, HPN, HS1BP3, HSP90AB3P, HSPBP1, HUWE1, IARS1, ICAM2, IFFO1, IFI16, IFI44L, IFITM2, IFRD2, IFT122, IFT140, IFT54, IGHMBP2, IGSF9, IL1RAP, INPP5E, IPO5, IQCB1, IQSEC2,
IRAK2, ITCH, ITGB1BP1, JSRP1, KALRN, KANK2, KATNBL1, KCTD3, KCTD8, KDELR1, KIAA0930, KIF16B, KIF27, KLHDC7A, KLHDC8B, KLHL15, KLHL18, KLHL27, L3HYPDH, LETMD1, LGALS1, LHFPL2, LIMK1, LLGL1, LOX,
LOXL2, LPIN1, LRRC53, LRRCC1, LRSAM1, LTO1, LY96, MAGEB1, MAP3K9, MAPKAP1, MARVELD1, METTL1, METTL25, METTL8, MICAL1, MICAL3, MICOS13, MIDN, MLH3, MMS19, MOSPD1, MSN, MT-ATP6, MT1L, MTHFD1,
MTMR3, MUC19, MYC, MYG1, MYH11, MYH7, MYH9, MYL9, MYO9B, MYOC, NAA30, NAA35, NAPSA, NCS1, NDOR1, NDRG4, NEFH, NEK1, NEK4, NEK8, NEK9, NEXN, NF2, NME7, NMT2,
NOS3, NPTXR, NRSN2, NUDCD3, OFD1, OGA, OTOA, PA2G4, PAK6, PALLD, PAN2, PATL1, PCDHA13, PCDHB13, PCDHGB5, PCNX1, PCP4, PDE4A, PDE4D, PDE5A, PELI1, PENK, PGBD3, PGM2L1, PHOX2B,
PHYHD1, PIP4K2C, PITPNB, PITPNM1, PLA2G6, PLEKHA4, PLEKHS1, PLIN3, PLIN4, PLTP, POMT2, POP1, PPARG, PPM1B, PPP1R12C, PRKAB2, PRKACA, PRKAG2, PRKAR1B, PRNP, PRPSAP2, PTEN, PTK6, PTPN23, PTPRH,
PUS7L, PYGB, PYGL, R3HDM2, RAB7B, RALB, RAPGEF2, RASAL2, RENBP, RGS14, RGS3, RICTOR, RIN3, RIT1, RNF123, RNF135, RNF145, RNF213, RNF31, RNF4, RPF2, RPP40, RPS10, RPS25, RPS6KA2,
RPS6KA3, RPS6KA6, RPS6KC1, RRAD, SAMTOR, SARDH, SCAMP4, SEC14L2, SEC23IP, SELENOM, SEMA3B, SEPTIN6, SERPINE1, SETD3, SETD6, SETD9, SH3KBP1, SHPK, SIAH2, SIGLEC10, SIGLEC6, SIMC1, SKAP2, SLC12A8, SLC16A2,
SLC25A42, SLC26A6, SLC29A3, SLC2A5, SLC37A2, SLC39A3, SLC52A3, SLCO2A1, SLFN14, SLFN5, SLITRK6, SLK, SMC1B, SMG6, SMYD4, SNX18, SOX12, SPAG9, SPATA2, SPG11, SPTLC3, SRGAP1, STAMBPL1, STAT6, STEAP3,
STK17A, STK32C, STMN3, STRADA, STRIP2, STX2, STX8, STXBP5, SULT2B1, SYDE2, SYNGAP1, SYNPO, TAB1, TANC2, TANGO6, TASP1, TBC1D22A, TBC1D25, TBC1D5, TBKBP1, TCAIM, TESMIN, THEMIS2, THOP1, THSD1,
TLL2, TLN2, TMED8, TMEM132B, TMEM134, TMEM175, TMEM209, TNFAIP2, TNFRSF10C, TNK1, TOM1, TOMM20, TPM4, TPRKB, TRIB1, TRIM28, TRIM68, TRMT1, TTC21B, TTC28, TTC8, TTLL12, TUBGCP4, TXNIP, UBA6,
UBE2O, UBE3C, UBXN6, UNC13A, UPP1, URGCP, USE1, USH2A, USP11, USP15, USP32, USP38, USP43, USP9X, UXT, VAC14, VCAN, VCPIP1, VGF, VPS26A, VPS50, VPS51, VPS52, VPS53, VPS9D1,
WDR13, WDR19, WDR35, WIPI2, WNT5B, XAGE1A, YTHDC2, ZBTB32, ZC3H12C, ZCCHC14, ZFHX4, ZFP37, ZFYVE1, ZNF114, ZNF273, ZNF317, ZNF324, ZNF337, ZNF354A, ZNF395, ZNF418, ZNF445, ZNF460, ZNF467, ZNF525,
ZNF544, ZNF552, ZNF561, ZNF564, ZNF579, ZNF598, ZNF600, ZNF611, ZNF616, ZNF622, ZNF709, ZNF761, ZNF776, ZNF791, ZNF808, ZNF812P, ZNF816, ZNF841, ZNF845, ZNF91, ZNFX1, ZZEF1
